Set: alimentary system morphology variant
Species: Caenorhabditis elegans
Database: WormEnrichr library Phenotype AutoRIF Predicted zscore
Set type: genes predicted for the term from their co-expression with genes already linked to it

Genes (200):
mig-2, lido-9, ubc-3, unc-84, ZK1053.4, efl-3, ZK484.3, fbxc-51, rsp-6, afd-1, F48E3.6, F59C12.3, lbp-1, F22B5.10, clec-266, cdc-25.2, nhr-25, zip-7, sex-1, pqn-21, ergi-1, ceh-16, adr-1, lron-11, Y65A5A.1,
nono-1, R04A9.7, C40A11.4, nra-3, Y48A6B.3, vab-23, arrd-1, C40A11.6, copz-1, atz-1, pbrm-1, tres-1, cht-1, clec-196, gei-4, F44F1.6, nova-1, ebax-1, K04B12.2, chd-7, F53B3.5, cec-4, igcm-3, cfz-2, hmg-1.2,
fbxc-40, lgg-1, pkn-1, pxd-1, unc-37, arf-1, C52B9.8, F46H5.4, sys-1, C01G6.3, T28A11.22, F48F7.6, pqn-53, T09B4.5, Y71F9AL.6, cav-1, hmg-11, cdl-1, baz-2, elof-1, hil-3, sto-1, dhhc-1, inx-3, C36B7.6,
ife-4, bet-2, F46E10.2, swsn-4, cec-1, let-19, unc-130, tam-1, F54D5.5, T24B8.3, Y82E9BR.17, C40A11.2, hel-1, F33H2.3, C16H3.3, mig-13, F09C8.2, lnp-1, R02D5.1, his-72, T22C8.3, rsp-4, ztf-29, hil-2, dgn-1,
sdn-1, hlh-2, cec-8, alg-2, Y17G9B.2, C07D10.5, hrpa-1, mag-1, T22B7.4, inx-2, chd-3, T23C6.4, R11G1.7, arrd-4, pix-1, C05D9.7, cdk-4, pabp-2, skr-21, attf-2, ceh-86, C35E7.5, dpy-22, Y49A10A.2, F33E2.5,
tcl-2, C39B5.2, lin-32, die-1, skr-20, citk-1, dpy-30, Y49F6C.2, epc-1, E02D9.1, nsy-1, F53H1.4, cyd-1, mnp-1, kal-1, C08F1.10, cst-1, let-526, gna-1, swsn-7, T26C12.3, chdp-1, lsy-22, dpy-27, spdl-1,
cnt-2, snr-3, dsl-3, elt-1, C06E1.1, EEED8.15, ceh-20, hmg-1.1, tsp-21, F58H1.5, F13C5.2, cbp-1, mrg-1, hcp-6, sam-4, C08B11.9, bed-2, Y69A2AR.28, T03F1.6, cdt-1, rnp-2, hrpr-1, coh-1, irx-1, cdc-14,
let-418, selt-1.1, ceh-27, cTel55X.1, sax-3, T05H10.4, lin-66, flcn-1, T05H4.11, his-24, eya-1, F52D10.2, top-1, swsn-1, C40A11.3, bath-9, F53G2.1, hlh-14, cks-1, C56E6.2, mec-8, pola-1, rsp-2, lmp-1, ced-11
